# DNA endonuclease activity

Organism: Candida albicans SC5314
Source: Gene Ontology annotations
Aspect: molecular function
Evidence codes: IBA biological aspect of ancestor; IEA electronic annotation

Catalysis of the cleavage of ester linkages within deoxyribonucleic acid by creating internal breaks.

Genes annotated directly (4):
- CCE1 (cruciform cutting endonuclease): enables, IBA
- CAALFM_C500280CA (ribonuclease): enables, IBA
- RAD2 (ssDNA endodeoxyribonuclease): enables, IBA
- RAD1 (ssDNA endodeoxyribonuclease): enables, IEA

Further genes annotated to more specific terms (13):
APN1, APN2, CAALFM_C500230CA, CAALFM_C600540WA, CAALFM_CR04560CA, CAALFM_CR05010WA, DNA2, EXO1, FPG1, MRE11, NTG1, RAD10, SPO11

Identifier: GO:0004520
Synonyms: endodeoxyribonuclease activity
Parent terms: is a endonuclease activity; is a DNA nuclease activity
Child terms with annotated genes: single-stranded DNA endonuclease activity (6); DNA-(apurinic or apyrimidinic site) endonuclease activity (4); DNA endonuclease activity, producing 5'-phosphomonoesters (4); DNA endonuclease activity, producing 3'-phosphomonoesters (4); flap endonuclease activity (4)
